# craniofacial-deafness-hand syndrome

Organism: Rattus norvegicus
Source: Alliance of Genome Resources disease annotations
Evidence codes: IEA electronic annotation

A syndrome characterized by a flat facial profile, hypertelorism, a hypoplastic nose with slitlike nares, and sensorineural hearing loss that has material basis in heterozygous mutation in the PAX3 gene on chromosome 2q36.1.

Associated genes (1):
- Pax3 (paired box 3): implicated via orthology, IEA based on PAX3 (Hsa)

Identifier: DOID:0111336
Synonyms: CDHS; Sommer-Young-Wee-Frye syndrome
Parent terms: is a autosomal dominant disease; is a sensorineural hearing loss; is a syndrome; is a Multiple Abnormalities; is a Craniofacial Abnormalities
